# Epithelial Cell Fat CL:0000066

Organism: Mus musculus
Source: Enrichr library Tabula Muris
Set type: marker genes of a cell type
Resource: https://tabula-muris.ds.czbiohub.org/

Genes (80):
- Acot1 (acyl-CoA thioesterase 1)
- Ap1m2 (adaptor protein complex AP-1, mu 2 subunit)
- Aqp5 (aquaporin 5)
- Arhgef16 (Rho guanine nucleotide exchange factor 16)
- Capn8 (calpain 8)
- Capsl (calcyphosine-like)
- Cd164l2 (CD164 sialomucin-like 2)
- Cdcp1 (CUB domain containing protein 1)
- Cdh1 (cadherin 1)
- Cdh16 (cadherin 16)
- Cdo1 (cysteine dioxygenase 1, cytosolic)
- Cgn (cingulin)
- Cited1 (Cbp/p300-interacting transactivator with Glu/Asp-rich carboxy-terminal domain 1)
- Cldn3 (claudin 3)
- Cldn4 (claudin 4)
- Cldn7 (claudin 7)
- Cldn8 (claudin 8)
- Crb3 (crumbs family member 3)
- Cxcl17 (C-X-C motif chemokine ligand 17)
- Dsg2 (desmoglein 2)
- Dynlrb2 (dynein light chain roadblock-type 2)
- Efcab10 (EF-hand calcium binding domain 10)
- Elf3 (E74-like factor 3)
- Epcam (epithelial cell adhesion molecule)
- Esrp1 (epithelial splicing regulatory protein 1)
- Esrrg (estrogen-related receptor gamma)
- Fam131c (family with sequence similarity 131, member C)
- Fgg (fibrinogen gamma chain)
- Foxa1 (forkhead box A1)
- Galnt3 (polypeptide N-acetylgalactosaminyltransferase 3)
- Gipc2 (GIPC PDZ domain containing family, member 2)
- Grb7 (growth factor receptor bound protein 7)
- Grhl2 (grainyhead like transcription factor 2)
- Hs3st6 (heparan sulfate (glucosamine) 3-O-sulfotransferase 6)
- Ido1 (indoleamine 2,3-dioxygenase 1)
- Kcnk1 (potassium channel, subfamily K, member 1)
- Krt18 (keratin 18)
- Krt19 (keratin 19)
- Krt7 (keratin 7)
- Macc1 (metastasis associated in colon cancer 1)
- Marveld3 (MARVEL (membrane-associating) domain containing 3)
- Mlph (melanophilin)
- Mpzl2 (myelin protein zero-like 2)
- Msx2 (msh homeobox 2)
- Mtmr7 (myotubularin related protein 7)
- Myh14 (myosin, heavy polypeptide 14)
- Myo5c (myosin VC)
- Ocln (occludin)
- Ggt1 (gamma-glutamyltransferase 1)
- Pls1 (plastin 1 (I-isoform))
- Proc (protein C)
- Prom1 (prominin 1)
- Prom2 (prominin 2)
- Prr15l (proline rich 15-like)
- R3hdml (R3H domain containing-like)
- Rab25 (RAB25, member RAS oncogene family)
- Rasef (RAS and EF hand domain containing)
- Rassf6 (Ras association (RalGDS/AF-6) domain family member 6)
- Ripk4 (receptor-interacting serine-threonine kinase 4)
- Sec14l4 (SEC14-like lipid binding 4)
- Serinc2 (serine incorporator 2)
- Slc35f3 (solute carrier family 35, member F3)
- Slc44a4 (solute carrier family 44, member 4)
- Slc5a5 (solute carrier family 5 (sodium iodide symporter), member 5)
- Spef2 (sperm flagellar 2)
- Spint1 (serine protease inhibitor, Kunitz type 1)
- Sptlc3 (serine palmitoyltransferase, long chain base subunit 3)
- St14 (suppression of tumorigenicity 14 (colon carcinoma))
- Tfap2a (transcription factor AP-2, alpha)
- Tfap2b (transcription factor AP-2 beta)
- Tmem102 (transmembrane protein 102)
- Tmprss13 (transmembrane protease, serine 13)
- Tmprss2 (transmembrane protease, serine 2)
- Tspan1 (tetraspanin 1)
- Upk2 (uroplakin 2)
- Vtcn1 (V-set domain containing T cell activation inhibitor 1)
- Wfdc2 (WAP four-disulfide core domain 2)
- Wfdc3 (WAP four-disulfide core domain 3)
- Wnt7b (WNT family member 7B)
- Wwc1 (WW, C2 and coiled-coil domain containing 1)
